Organism: Mus musculus (genes given as human orthologs)
Source: Harmonizome dataset MPO Gene-Phenotype Associations
Set type: phenotype
Association: gene-phenotype associations from phenotyping studies of knockout mice
Measurement: association by various assays depending on phenotype

Genes (15):
IGF1 LHFPL5 NTRK2 NTF3 MYO15A CDH23 MPV17 HR PCDH15 POU4F1 GABRB3 NTRK3 FGF3 SLITRK6 CYS1

Gene list: small cochlear ganglion
reduced size of the cochlear ganglion or of the sensory neuron cell bodies that conveys auditory sensation from the organ of Corti to the hindbrain and resides on the cochlear part of the vestibulocochlear nerve (eighth cranial nerve) (Mammalian Phenotype Ontology, MP_0003986)
Link: http://www.informatics.jax.org/searches/Phat.cgi?id=MP:0003986
